Gene list: Nuchal_ligament
Species: Homo sapiens
Database: Enrichr library Jensen TISSUES
Set type: genes or proteins expressed in a tissue or cell type
Resource: http://tissues.jensenlab.org/

Genes (11):
- IPO5 (importin 5)
- MFAP2 (microfibril associated protein 2)
- TMTC1 (transmembrane O-mannosyltransferase targeting cadherins 1)
- COL6A1 (collagen type VI alpha 1 chain)
- ELN (elastin)
- LTBP1 (latent transforming growth factor beta binding protein 1)
- ADAMTSL4 (ADAMTS like 4)
- ADAMTS10 (ADAM metallopeptidase with thrombospondin type 1 motif 10)
- FBN1 (fibrillin 1)
- MFAP5 (microfibril associated protein 5)
- THOP1 (thimet oligopeptidase 1)
